# Breast Malignant Phyllodes Tumor

Organism: Homo sapiens
Source: miEAA, HMDD precursor

microRNAs (1):
hsa-mir-21
